M15.106
Homo sapiens, BloodGen3 blood transcription modules

Module aggregate: A32
Method: co-expression across 16 blood transcriptome conditions

Genes (17):
CLOCK, GSDMD, LMNA, LOC286016, LRWD1, HS.439692, NEDD4, PPM1F, PRKDC, PRR14, SH2D5, SH3GL1, SLC26A11, SLC26A6, TPCN2, UBE2J2, WDR41
